Organism: Caenorhabditis elegans
Source: Gene Ontology annotations
Aspect: cellular component
Evidence codes: IEA electronic annotation; IPI physical interaction

Genes annotated directly (3):
- lag-1 (Suppressor of hairless protein homolog): part of, IPI PMID:16530045
- lin-12 (lin-12/Notch intracellular domain): part of, IPI PMID:16530045; IEA
- sel-8 (Protein lag-3): part of, IPI PMID:16530045

GO term: CSL-Notch-Mastermind transcription factor complex
A DNA-binding transcription factor complex consisting of CSL and mastermind proteins in complex with the cleaved, intracellular domain of Notch. It is required for both repression and activation of Notch target genes.
Identifier: GO:1990433
Synonyms: CSL-NotchIC-MASTERMIND complex
Parent terms: is a RNA polymerase II transcription regulator complex
